Set: Upregulated in poor outcome Triple Negative Breast Cancers (TNBC)
Species: Homo sapiens
Database: Enrichr library Enrichr Users Contributed Lists 2020
Set type: gene lists contributed by users
Resource: https://maayanlab.cloud/Enrichr

Genes (106):
- AIF1L (allograft inflammatory factor 1 like)
- AMD1 (adenosylmethionine decarboxylase 1)
- AQP1 (aquaporin 1 (Colton blood group))
- AQP5 (aquaporin 5)
- CA6 (carbonic anhydrase 6)
- CA8 (carbonic anhydrase 8 (inactive))
- CAB39L (calcium binding protein 39 like)
- CAV2 (caveolin 2)
- CDC73 (cell division cycle 73)
- CDH1 (cadherin 1)
- CDK6 (cyclin dependent kinase 6)
- CDS1 (CDP-diacylglycerol synthase 1)
- CHRM3 (cholinergic receptor muscarinic 3)
- CLDN8 (claudin 8)
- CNTN1 (contactin 1)
- CTSF (cathepsin F)
- CYYR1 (cysteine and tyrosine rich 1)
- DDX23 (DEAD-box helicase 23)
- DFFA (DNA fragmentation factor subunit alpha)
- DIXDC1 (DIX domain containing 1)
- DLD (dihydrolipoamide dehydrogenase)
- DLX5 (distal-less homeobox 5)
- EFNA1 (ephrin A1)
- EFNA4 (ephrin A4)
- ELAVL2 (ELAV like RNA binding protein 2)
- EPB41L1 (erythrocyte membrane protein band 4.1 like 1)
- ERBB3 (erb-b2 receptor tyrosine kinase 3)
- ESYT2 (extended synaptotagmin 2)
- FAM3B (FAM3 metabolism regulating signaling molecule B)
- FGFR2 (fibroblast growth factor receptor 2)
- FMN2 (formin 2)
- GAL (galanin and GMAP prepropeptide)
- GDE1 (glycerophosphodiester phosphodiesterase 1)
- GPRC5A (G protein-coupled receptor class C group 5 member A)
- GRB14 (growth factor receptor bound protein 14)
- GRIN2D (glutamate ionotropic receptor NMDA type subunit 2D)
- GSTO2 (glutathione S-transferase omega 2)
- HSBP1 (heat shock factor binding protein 1)
- INCENP (inner centromere protein)
- KANK1 (KN motif and ankyrin repeat domains 1)
- KLRG2 (killer cell lectin like receptor G2)
- LDLRAD3 (low density lipoprotein receptor class A domain containing 3)
- LRP6 (LDL receptor related protein 6)
- LYPLA1 (lysophospholipase 1)
- METTL2A (methyltransferase 2A, tRNA N3-cytidine)
- METTL2B (methyltransferase 2B, tRNA N3-cytidine)
- MFAP3L (microfibril associated protein 3 like)
- MMP16 (matrix metallopeptidase 16)
- MSI2 (musashi RNA binding protein 2)
- MT1X (metallothionein 1X)
- MT2A (metallothionein 2A)
- MTHFSD (methenyltetrahydrofolate synthetase domain containing)
- MYCBP (MYC binding protein)
- NAPEPLD (N-acyl phosphatidylethanolamine phospholipase D)
- NEDD4L (NEDD4 like E3 ubiquitin protein ligase)
- NLN (neurolysin)
- NUDCD1 (NudC domain containing 1)
- NUP98 (nucleoporin 98 and 96 precursor)
- PADI2 (peptidyl arginine deiminase 2)
- PBX1 (PBX homeobox 1)
- PCMTD1 (protein-L-isoaspartate (D-aspartate) O-methyltransferase domain containing 1)
- PCTP (phosphatidylcholine transfer protein)
- PEG3 (paternally expressed 3)
- PHKB (phosphorylase kinase regulatory subunit beta)
- PLK2 (polo like kinase 2)
- PPM1L (protein phosphatase, Mg2+/Mn2+ dependent 1L)
- PPP2R2C (protein phosphatase 2 regulatory subunit Bgamma)
- PPP3CA (protein phosphatase 3 catalytic subunit alpha)
- PRKAR2B (protein kinase cAMP-dependent type II regulatory subunit beta)
- PTCRA (pre T cell antigen receptor alpha)
- PTX3 (pentraxin 3)
- PUS7 (pseudouridine synthase 7)
- RAB2A (RAB2A, member RAS oncogene family)
- RASL11B (RAS like family 11 member B)
- RBM47 (RNA binding motif protein 47)
- RPL10A (ribosomal protein L10a)
- RRP15 (ribosomal RNA processing 15 homolog)
- SH3RF1 (SH3 domain containing ring finger 1)
- SHROOM3 (shroom family member 3)
- SIM2 (SIM bHLH transcription factor 2)
- SLC6A15 (solute carrier family 6 member 15)
- SORBS2 (sorbin and SH3 domain containing 2)
- SORD (sorbitol dehydrogenase)
- SOX4 (SRY-box transcription factor 4)
- SSBP2 (single stranded DNA binding protein 2)
- TCFL5 (transcription factor like 5)
- TDRD6 (tudor domain containing 6)
- TDRD9 (tudor domain containing 9)
- TGFB2 (transforming growth factor beta 2)
- TGS1 (trimethylguanosine synthase 1)
- TMEM108 (transmembrane protein 108)
- TMEM68 (transmembrane protein 68)
- TMPRSS2 (transmembrane serine protease 2)
- TPD52 (tumor protein D52)
- TTC12 (tetratricopeptide repeat domain 12)
- USP14 (ubiquitin specific peptidase 14)
- VGF (VGF nerve growth factor inducible)
- VIT (vitrin)
- VKORC1L1 (vitamin K epoxide reductase complex subunit 1L1)
- WASF3 (WASP family member 3)
- WDR11 (WD repeat domain 11)
- YBEY (ybeY metalloendoribonuclease)
- ZBTB10 (zinc finger and BTB domain containing 10)
- ZIC1 (Zic family zinc finger 1)
- ZNF704 (zinc finger protein 704)
- ZNF880 (zinc finger protein 880)
